Disease: familial episodic pain syndrome 3
Species: Mus musculus
Database: Alliance of Genome Resources disease annotations
Description: A familial episodic pain syndrome characterized by early childhood onset of intense episodic pain mainly affecting the distal lower extremities, but sometimes also the upper extremities, with pain cycles lasting several days and exacerbated by fatigue that has material basis in heterozygous mutation in the SCN11A gene on chromosome 3p22.
Identifier: DOID:0111731
Synonyms: FAMILIAL EPISODIC PAIN SYNDROME WITH PREDOMINANTLY LOWER LIMB INVOLVEMENT; FEPS3
Parent terms: is a autosomal dominant disease; is a familial episodic pain syndrome
Evidence codes: IEA electronic annotation; TAS traceable author statement

Associated genes (1):
- Scn11a (sodium channel, voltage-gated, type XI, alpha): implicated, TAS (Scn11a<em1Akoi>) PMID:27224030 | implicated via orthology, IEA based on SCN11A (Hsa)
